Organism: Homo sapiens
Source: ChEA3 tissue library, other lower GI
Content: genes co-expressed with the factor in samples of this tissue

Co-expressed genes (300):
BCAR1, PFN1, MUS81, STAT6, TMEM94, DVL1, SCAP, DGKZ, TCIRG1, CNOT12, PARP10, SDF4, MAN2C1, TRIM26, EEIG1, TRAPPC14, CRAT, SRC, HECTD3, MED15, CEP170B, TRAF7, HDGF, ZER1, CHMP1A,
FLII, PPP1R12C, RP11-514P8.6, KIFC2, CPSF1, PCNX3, LRCH4, PXN, ACAP3, DAP, ATF4, MGAT4B, U2AF2, NUCB1, RNPEP, NAXD, KCTD5, GAK, ANAPC2, IRAK1, CSNK1G2, MICAL1, CAPN15, STK11, MINK1,
DNAJC5, CBX7, SBF1, PYGO2, RUSF1, CDK9, DOT1L, NCLN, NBL1, AKAP8L, CHMP4B, APH1A, BAK1, SH2B2, DHX16, TTC7A, MIB2, ENTPD6, AAMP, TRAF4, TOM1L2, BCL7B, QARS, DGKQ, TSPAN17,
CTSD, GRK2, MAST2, DLST, DHX38, SH3BP5L, TBC1D9B, NADK, ARHGEF1, PPP2R5D, PRKCD, ZBTB7B, GATAD2A, USP19, P4HB, PLEC, CLPTM1, TSNARE1, AKT1, NFE2L1, PPP4C, STRN4, GRAMD4, PFKL, YKT6,
MTCH1, TMEM259, DOCK6, PHF1, STK25, MIGA2, MAPK3, MTFR1L, NADSYN1, TAOK2, SNRNP70, MAU2, RAB35, HPS1, RPS6KA4, ABTB2, WWP2, SZRD1, MAPKAPK2, COPG1, INTS1, GBA2, SNX33, ARF1, TAF1C,
CTTN, EEF2, WDR1, MFN2, GGA3, INPPL1, MOGS, FBRS, ATXN2L, USF1, EFHD2, ALDOA, RP11-45M22.4, CHTF8, TRIM8, GNG13, TPD52L2, CDC42BPG, ABHD17A, RGS11, ESRRA, DAB2IP, RP11-927P21.4, MYO18A, CTSZ,
SLC9A1, ATG4D, REPIN1, AP2M1, GNB1, IDUA, WDR6, ENGASE, SMG5, PGGHG, PLXNB2, GUCD1, PHRF1, GGN, FASN, TFE3, TPRG1L, ARAP1, DAZAP2, SLC39A7, TMEM250, LSS, TMUB1, NOP53, SCRIB,
ZC3H7B, SENP3, PRKCZ, CARD10, LASP1, POFUT2, KHSRP, CIZ1, ACTR1B, FHIP2B, KLHL25, AKAP17A, ULK1, CCAR2, ATN1, TP53I13, SUPT6H, RAVER1, POLG, MAEA, RNF123, PSKH1, TPRN, SEC24C, RP13-279N23.2,
NCSTN, EIF4H, MICALL2, HCG4P11, UCN, ACY3, ATG2A, SDHA, MAN2B1, PKD1, IL17RC, SCAMP5, RNF220, CTDSP1, RAB7A, SPRN, CALM3, OGDH, ITPR3, NIBAN2, LTK, GSK3A, RXRB, ZNF444P1, INPP5E,
GLTPD2, RASL11A, ARF3, ABCA2, LTAP1, ASPDH, PIM3, DNAJC11, USP20, LGALS3BP, POM121, MBD6, AP5Z1, NHSL3, MAST3, CLCN7, RRAGA, MYO15B, UBE2Q1, UBA1, FBXL6, JUP, ATXN7L3, RP11-958N24.1, BCL9L,
IP6K1, PLCB3, RHOT2, ACOT7, TRPC2, BAG6, ACADS, DOK4, UBA7, HIRA, HAPLN4, CALCOCO1, MEF2D, CAMKK2, PRRC2A, EIF4G1, FAM156B, VASP, ZNF335, RXRA, RTEL1, GMIP, AGPAT1, ABCD1, TBX10,
ZDHHC8, DVL3, RAPGEFL1, BSDC1, TRIM15, TMEM82, CRTC2, ARHGEF18, B3GNT8, HIP1R, ZNF784, CENPVL3, ZNF384, RCN3, KIF1C, TMEM214, TMEM150B, TNFRSF14, DENND1C, AMDHD2, GANAB, ARHGEF16, NECAB3, CRYBG2, SRPRA

Transcription factor: SREBF1 (sterol regulatory element binding transcription factor 1)
